GO term: malic enzyme activity
Species: Drosophila melanogaster
Database: Gene Ontology annotations
Description: Catalysis of the oxidative decarboxylation of malate with the concomitant production of pyruvate.
Identifier: GO:0004470
Parent terms: is a malate dehydrogenase activity
Child terms with annotated genes: malate dehydrogenase (decarboxylating) (NAD+) activity (1); malate dehydrogenase (decarboxylating) (NADP+) activity (5)
Aspect: molecular function
Evidence codes: IEA electronic annotation

Genes annotated directly: enables, IEA (5):
CG7848, Men, Men-b, Menl-1, Menl-2
